Organism: Homo sapiens
Source: Gene Ontology annotations
Aspect: molecular function
Evidence codes: IBA biological aspect of ancestor; IEA electronic annotation; IMP mutant phenotype; TAS traceable author statement

Genes annotated directly (1):
- OAT (ornithine aminotransferase): enables, IMP PMID:1737786; IMP PMID:23076989; TAS PMID:3456579; IEA; 1 more

GO term: L-ornithine transaminase activity
Catalysis of the reaction: a 2-oxocarboxylate + L-ornithine = L-glutamate 5-semialdehyde + an L-alpha-amino acid.
Identifier: GO:0004587
Synonyms: ornithine aminotransferase activity; ornithine-oxo-acid aminotransferase activity
Parent terms: is a transaminase activity
